microRNA set: regulation of nucleocytoplasmic transport (GO:0046822)
Species: Homo sapiens
Database: miEAA, GO Annotations indirect mature

microRNAs (43):
- hsa-let-7b-5p
- hsa-let-7e-5p
- hsa-miR-1236-3p
- hsa-miR-1296-5p
- hsa-miR-133b
- hsa-miR-146a-5p
- hsa-miR-148a-5p
- hsa-miR-149-5p
- hsa-miR-15b-5p
- hsa-miR-16-5p
- hsa-miR-193b-3p
- hsa-miR-197-3p
- hsa-miR-20a-5p
- hsa-miR-2117
- hsa-miR-216b-5p
- hsa-miR-218-5p
- hsa-miR-22-3p
- hsa-miR-223-5p
- hsa-miR-28-5p
- hsa-miR-297
- hsa-miR-328-3p
- hsa-miR-331-3p
- hsa-miR-335-5p
- hsa-miR-3611
- hsa-miR-4670-3p
- hsa-miR-4768-5p
- hsa-miR-506-5p
- hsa-miR-511-3p
- hsa-miR-520f-5p
- hsa-miR-548c-3p
- hsa-miR-567
- hsa-miR-574-5p
- hsa-miR-618
- hsa-miR-630
- hsa-miR-6515-3p
- hsa-miR-6817-3p
- hsa-miR-6833-3p
- hsa-miR-6847-3p
- hsa-miR-6867-5p
- hsa-miR-6873-3p
- hsa-miR-7110-3p
- hsa-miR-767-3p
- hsa-miR-892c-5p
